renal tubular dysgenesis of genetic origin
Homo sapiens, GenCC gene-disease validity submissions

Identifier: MONDO:0009970

Genes (4):
- AGT (angiotensinogen): strong (autosomal recessive, Labcorp Genetics (formerly Invitae)) PMID:281842 PMID:11096065; supportive (autosomal recessive, Orphanet) PMID:16116425 PMID:22095942; strong (autosomal recessive, PanelApp Australia) PMID:16116425 PMID:33163725
- REN (renin): strong (autosomal recessive, Ambry Genetics); definitive (autosomal recessive, ClinGen) PMID:16116425 PMID:17443344; strong (autosomal recessive, Labcorp Genetics (formerly Invitae)) PMID:251356 PMID:251364; supportive (autosomal recessive, Orphanet) PMID:16116425 PMID:22095942; 1 more
- ACE (angiotensin I converting enzyme): limited (autosomal recessive, Ambry Genetics); moderate (autosomal recessive, Ambry Genetics); strong (autosomal recessive, Labcorp Genetics (formerly Invitae)) PMID:22095942; supportive (autosomal recessive, Orphanet) PMID:16116425 PMID:22095942; 1 more
- AGTR1 (angiotensin II receptor type 1): moderate (autosomal recessive, Ambry Genetics); strong (autosomal recessive, Labcorp Genetics (formerly Invitae)) PMID:106165 PMID:244246; supportive (autosomal recessive, Orphanet) PMID:16116425 PMID:22095942; strong (autosomal recessive, PanelApp Australia) PMID:16116425
